ARHGAP18
Homo sapiens, Harmonizome dataset Pathway Commons Protein-Protein Interactions

Rho GTPase activating protein 18. ARHGAP18 belongs to a family of Rho (see MIM 165390) GTPase-activating proteins that modulate cell signaling (Potkin et al., 2009 [PubMed 19065146]).[supplied by OMIM, Apr 2010] (NCBI Entrez Gene Database, 93663)

Link: http://www.ncbi.nlm.nih.gov/gene/93663
Set type: interacting protein
Association: protein-protein associations from low-throughput or high-throughput protein-protein interaction data
Measurement: association by data aggregation

Genes (479):
EHD4, VTA1, RANGAP1, STX3, BLOC1S2, SELENBP1, MAPK14, RAC2, DTNBP1, DOCK1, RAB43, OXSR1, MYO6, SNX7, PSAP, RAC3, ANKFY1, RSU1, CIB1, LANCL1, JAK1, EXOC5, SEC61A1, ARFRP1, VPS28,
ARAF, VPS29, VAPB, SMC4, RMND1, PITPNA, REPS1, YIF1A, FNBP1L, MAPK13, GNA11, RAB13, RAP1GDS1, ARL2, APPL2, WDFY3, PRKAB1, PLEKHA1, SNX5, CLASP2, LAMP1, ATP6V1B2, VAPA, CHEK1, CUX1,
RAB21, EXOC4, CLTA, RHOQ, SMC3, PRKAR2A, SEPTIN8, SNX3, ARL5A, TNFAIP8, RBX1, DOCK5, ATP6V0C, SYNJ2BP, VPS18, MOSPD2, SKP1, ARFGEF1, SNX9, SNX13, PDS5A, PICK1, RAB8A, COG3, TAOK1,
EPB41L2, SNX27, SNX17, ATP6V1C2, ARCN1, BLOC1S4, SH3GL2, SEPTIN10, TM9SF1, ATP6V1E1, STX5, SEC61G, RB1, CAB39, GOLIM4, PIK3R4, VAC14, RHOC, DGKQ, STEAP3, VPS51, CLCN7, LIN7C, WDFY1, STAT3,
NEDD1, PTK2B, ANXA9, PLIN3, GPRC5A, NAPG, VPS37B, HAX1, TGFBRAP1, PHLDA2, RHOH, HAUS1, ERLIN2, RALA, KIF11, NSF, HLA-B, PLEK2, LEMD3, ARHGEF1, SH2D3A, ACAP2, PTK2, CDK1, AP3D1,
CDIPT, ERGIC2, RHOJ, GTPBP1, SNTB2, GBA1, LYN, COPE, VPS33B, PHLDA3, PLA2G4A, ATP6V1D, RHEB, GBF1, ILK, FIG4, PDCD4, VPS35, TTC19, SMAD4, TAOK3, MOB1B, WLS, PPP2R2A, NF1,
SMC1A, DYNLRB1, DIAPH1, GOPC, ROCK1, ECSIT, EPB41L5, KLC2, RAP1A, SHD, VPS33A, ARFGEF2, USP9X, SNAP29, CPLX1, WASHC4, KNTC1, PTPN6, WASH2P, MAP2K2, RAB35, DYNLL1, ATP6V1H, PPP2R1B, VPS25,
CSNK2A2, RIN1, MAPK8, IRF9, HIP1, RHOBTB2, ELMO3, TBC1D10B, RPS6KA4, CLPB, RALB, CDC42BPG, SNAPIN, RINT1, RUFY1, BLOC1S1, CDK11A, NEK6, VRK1, GM2A, SCYL1, SNX1, CSNK1D, TAP1, ITPK1,
ARHGAP17, AP1S1, STK39, DNM1L, RAB5B, SH3GLB1, TSC1, STOML2, AP3B1, AP2B1, UNC93B1, HOOK1, RHOBTB1, CDK5, MAP1S, VPS36, NRAS, RANBP1, KHDRBS1, GOLGA7, RPS6KA3, BIN1, PTP4A1, PALS2, GALC,
LRBA, SEPTIN9, AP2A2, NAAA, ZW10, MCM2, RHOG, SNX8, FERMT1, HGS, CDC23, HOOK2, STX4, RHOT2, RAB7A, RAB5A, SEC61B, RAB9A, RAB1A, TAGLN2, KIF5B, TBC1D9B, COPB1, PDS5B, SNX12,
FGD4, EGFR, PDZD8, STX17, EXOC1, STX18, USO1, PCTP, MYOF, TBC1D4, XPOT, PGAM5, TELO2, GDI2, SEPTIN2, NAGLU, TUBGCP2, ARAP3, TAP2, SLC30A9, NEK9, CKAP5, TXLNA, EXOC7, STAT5A,
RAB18, ERBB3, DUSP3, SPC25, COG5, MAPKAPK2, USE1, RAB25, RRAS2, RHOU, SYK, KLC1, ERGIC1, NAPA, RHOA, SNAP23, BCAP31, ARHGEF2, HTT, NCSTN, SEPTIN11, CALM1, PCYOX1, PRKAG1, ZWILCH,
PMF1, TRAPPC3, CLN5, DYNC1LI1, TBC1D15, SCARB2, STXBP2, CHMP6, TRAPPC5, ADRM1, SCAMP2, ARHGEF10L, RHOT1, LAMTOR3, STX12, URGCP, VPS52, CISD2, ARL6IP1, EXOC8, PITPNM1, GRTP1, RHOB, TRAPPC4, CDC42BPB,
GAPVD1, GOLPH3L, ARHGAP1, GNAQ, PLEKHF2, RRAS, ATP6V1A, VPS39, MVB12A, RHOV, DYNC1I2, SACM1L, ARHGAP8, TSG101, SFT2D2, ATG3, SMAD2, GOLPH3, CDC42SE2, AP2A1, SH3GLB2, YKT6, SEL1L, MPHOSPH6, MVP,
VPS11, ANAPC7, CHP1, STAT6, NCAPG, HAUS3, COPB2, AP3M1, EPHB2, ARL8B, STAM, EXOC3, SIGMAR1, XPO7, PPP1CA, BNIP1, ABI1, LAMP2, EXOC2, PACSIN2, TBC1D17, DOP1B, RAP2B, STARD7, ARHGEF26,
SEC22B, RPS6KA1, AP2M1, SCAMP4, VASP, SGK3, GOSR1, COG4, MAP2K3, SNX14, SDF4, TJP2, NKIRAS2, TBC1D1, PTPN1, ZFPL1, OSBPL3, PTPN9, OSBP, MON2, EHD1, GOSR2, TLN1, ARL15, GOLT1B,
RAC1, RIC8A, MTOR, ARF6, RPS6KA5, NF2, SCAMP1, PPM1B, STK38, COPZ1, SNX2, STX7, VPS26A, ANXA6, RAB20, PRKAA1, ATR, SH3BP1, HIP1R, OSBPL8, ACSF2, TMED1, AGK, SNX4, KLC4,
CALR, ERBIN, SCFD2, LSG1, MAD2L1, WASHC5, FGD3, STAT1, TTI1, OSBPL11, SCAMP3, NIBAN2, RABL2A, CASK, BAIAP2, CDC42, VPS45, RHOF, MAP2K4, CTSA, GSK3B, VPS16, PIK3R1, SEPTIN7, SNX6,
VAMP3, STXBP3, SNF8, STAT5B, RAB2A, TRIM28, RAB3GAP2, TNK1, NEU1, XPO4, PSEN1, RAB1B, DYNC1LI2, MAPK1, DCTN2, EXOC6, IST1, ABR, PPT1, SEC31A, RHOD, AP3S1, MAPK3, SNX15, EXPH5,
FLII, NUDC, GADD45GIP1, PRKDC
